# PMC2810306-1471-2164-10-613-S2.XLS-Up In Early stage-Gene Symbol

Organism: Homo sapiens
Source: Enrichr library Rummagene signatures
Set type: gene sets mined from supplementary tables of open-access papers
Resource: https://rummagene.com/

Labelled up (28):
- SEC22B (SEC22 homolog B, vesicle trafficking protein)
- ENTPD3 (ectonucleoside triphosphate diphosphohydrolase 3)
- CEP350 (centrosomal protein 350)
- SLC17A1 (solute carrier family 17 member 1)
- STRBP (spermatid perinuclear RNA binding protein)
- DIMT1 (DIM1 rRNA methyltransferase and ribosome maturation factor)
- CDKN2A (cyclin dependent kinase inhibitor 2A)
- UFC1 (ubiquitin-fold modifier conjugating enzyme 1)
- APOOL (apolipoprotein O like)
- ESCO2 (establishment of sister chromatid cohesion N-acetyltransferase 2)
- SLC17A6 (solute carrier family 17 member 6)
- GPR37 (G protein-coupled receptor 37)
- WTAP (WT1 associated protein)
- PLXNA2 (plexin A2)
- AMZ2 (archaelysin family metallopeptidase 2)
- DNAH10 (dynein axonemal heavy chain 10)
- VANGL1 (VANGL planar cell polarity protein 1)
- ERBB4 (erb-b2 receptor tyrosine kinase 4)
- DPPA4 (developmental pluripotency associated 4)
- ROBO2 (roundabout guidance receptor 2)
- HS6ST3 (heparan sulfate 6-O-sulfotransferase 3)
- CNTN3 (contactin 3)
- VPS33A (VPS33A core subunit of CORVET and HOPS complexes)
- APBA2 (amyloid beta precursor protein binding family A member 2)
- CES3 (carboxylesterase 3)
- ZSWIM6 (zinc finger SWIM-type containing 6)
- SPDYE4 (speedy/RINGO cell cycle regulator family member E4)
- OTUD7B (OTU deubiquitinase 7B)

Study: PMC2810306
